DACH2 (dachshund family transcription factor 2)
Homo sapiens, ChEA3 tissue library, innate immunity

Content: genes co-expressed with the factor in samples of this tissue

Co-expressed genes (300):
NEXMIF, ASTN1, MYT1, SCN1A, FGD1, TEKT2, ELAPOR2, ABLIM1, ZNF197, GRM3, TMEM231, ZNF385D, PCDHB14, BCL11B, SOSTDC1, SLC30A9, SFT2D3, MMP24, ELAVL2, FZD3, FAT3, FOXK1, KLHL35, GPR12, RFTN2,
SCAPER, SYT1, RIMS1, HECW1, ST6GAL2, CNTNAP3B, PCDH9, RALGPS1, MYT1L, ZNF608, SNX32, BEX2, FTO, LRRC49, MLF1, RP11-722G7.1, TSPAN6, PDE1C, LRRN3, XKR4, PREX2, CNTN1, NRXN1, ZNF418, AUTS2,
CYTH2, PAK3, TTLL7, PLCXD3, LSM14A, RIMKLB, GNAI1, ARHGEF9, ASAP3, ARL10, PFN2, FSTL5, ROBO2, RELN, ADGRL3, CFAP300, TP53BP1, RALGPS2, PCDH17, SGCB, CNTNAP2, THSD7A, CSRNP3, SOX11, DCX,
ASXL3, PRPF40B, DACH1, TMEM47, CTNNA2, NRG3, CXADR, PNMA8A, UNC5D, RNF157, SAMD5, MAP2, PPP1R9A, MMP16, DCC, NFIA, GPM6B, CLVS2, KIF3A, GRIA4, RP3-403A15.5, NBEA, TMEM178B, PCDH10, NHLH1,
SCN3A, FOXP2, GRIA3, WNK3, AKAP6, SNCAIP, TMEFF2, SHROOM3, PCDHB10, CASK, RFX3, FLRT3, MAP6, RAB3C, DZIP3, PPFIA2, POU3F4, KIF21A, GPR173, NEUROG2, HUNK, PEG3, NEO1, ROBO1, ABAT,
POU3F2, TMEFF1, NFIB, RUFY3, CACNA2D1, CTNND2, SCN3B, CNTN2, TOX3, TLCD5, KIAA0408, ZIC1, NAPB, PIK3R3, ST8SIA1, DPP10, STMN3, ARK2C, ABI2, RBFOX2, LRRC4C, ZNF536, SRSF12, MAPK10, ADCY1,
ERBB4, FNBP1L, ADGRB3, RFX4, MID1, EBF2, MBOAT2, MAGI1, PCLO, WNT3, ANK2, MTURN, KIF5A, DDAH1, RCN2, CHL1, NOL4, TENM1, MAGI3, CEP97, RUNX1T1, STOX2, ZNF711, LRCH2, SOX9,
FRRS1L, PCDHA6, CNTN4, VANGL2, RBFOX1, CIMAP3, CACHD1, TTC3, NMNAT2, KIAA1549, CADPS, KIAA1549L, MAP1B, IGFBPL1, PCDHB2, CXXC4, SRGAP3, DLG2, PHF21B, FUT9, PGAP1, ZFHX4, PPP2R2B, NCKAP1, NAP1L3,
TAGLN3, SLITRK1, SLC35F1, MACROD2, PCDH7, PPP1R3C, NAP1L2, KCND2, CASD1, KIF5C, TRIM2, NCAM2, CDO1, GAB1, NOVA2, ARMCX4, SNAP91, TFAP2B, EPHA5, PLPPR4, ATCAY, PARD3B, CDH2, SCRN1, KIT,
EBF3, SYT11, ZIC3, PCYT1B, MYEF2, SOX4, RP11-382A20.3, PNMA2, MYH10, PDE3A, FIBIN, NREP, FAM171B, NTRK2, PTPN21, KIF1B, DZIP1, TCAF1, PAX3, DCLK1, FIGN, NUDT11, FAT4, LRRIQ1, CRISPLD1,
GRM5, DPYSL3, CADM3, LRRN1, ST8SIA2, ZIC5, SCD5, DNALI1, RGMB, SERTAD4, NOVA1, PLCH1, MN1, CBY1, CDH8, MAGI2, PLEKHA8, VGLL3, CD24, SCHIP1, SDK1, GPM6A, KLF12, SV2C, LRRC7,
DENND5B, C14orf132, ADCYAP1R1, SMARCA1, TJP1, GNG2, KALRN, ENAH, JAM2, ADGRL2, MTX3, CADM2, PAK5, SOX1, WNT7A, NLGN1, GPR161, GPC2, GRIA1, NCAN, SEMA3D, MORN4, GRIA2, TUBB3, ANKRD50
